Organism: Homo sapiens
Source: Enrichr
Each entry lists genes associated with a disease.

## KABUKI SYNDROME
Genes: PTCD1, KMT2D, ALG1, BRCA2, KDM6A

## KIDNEY FAILURE
Genes: PKD1, INVS, TMEM67, OFD1, MYH9, UMOD, FAN1

## LEPROSY
Genes: TLR2, PRKN, CCDC122, LACC1, LRRK2, NOD2

## LIP AND ORAL CAVITY CARCINOMA
Genes: CDKN2A, KIT, PIK3CA, HRAS, LRRC56, TP53

## LYMPHEDEMA
Genes: SLTM, VEGFC, COL4A6, NHS, FAT4, DCHS1, SPTAN1, EPHB4

## LYMPHOMA
Genes: ZNF395, ARTN, CASP10, BCL10, PTPN11, PMS2, TP53

## MALARIA
Genes: CR1, FCGR2A, HBB, UBL4A, SLC4A1, TIRAP, TNF, CD36

## MALIGNANT LYMPHOMA
Genes: TBL1XR1, ARTN, CHEK2, PTEN, BRCA2, TP53

## MALIGNANT TUMOR OF ESOPHAGUS
Genes: WWOX, DCC, BRCA2, TGFBR2, TP53

## MALIGNANT TUMOR OF PANCREAS
Genes: PROC, ATM, BRCA1, BRCA2, PALB2

## MAPLE SYRUP URINE DISEASE
Genes: BCKDHB, LDHD, BCKDHA, DBT, PPM1K, LAMB1

## MARFAN SYNDROME
Genes: COL3A1, COL5A2, COL5A1, TGFBR1, FBN1, TGFBR2

## MARTSOLF SYNDROME
Genes: KLB, ANOS1, IGSF10, RAB3GAP2, RAB3GAP1

## METACHROMATIC LEUKODYSTROPHY
Genes: ARSA, CDH23, ANKRD44, SFTPA2, CLCN1

## METAPHYSEAL CHONDRODYSPLASIA
Genes: MMP13, COL10A1, PTH1R, CCDC107, FBN1

## METHYLMALONIC ACIDURIA
Genes: MVK, MMAB, MMUT, MMAA, MMACHC

## MITOCHONDRIAL COMPLEX V
Genes: ATP5F1A, ATP5PO, TMEM70, NDUFV1, ATPAF2

## MOTOR DELAY
Genes: TTR, GRIN2B, TMEM147, DMD, PRR12

## MOVEMENT DISORDER
Genes: POLR3A, SLC12A5, GNAO1, GBA1, TBC1D24, TUBA1A, BCS1L

## MULTIPLE ENDOCRINE NEOPLASIA
Genes: MAP4K2, RET, STK11, CDKN1B, MEN1, ALK, SDHA

## MULTIPLE EPIPHYSEAL DYSPLASIA
Genes: COL2A1, COMP, SLC26A2, TRPV4, KIF7, MATN3

## MULTIPLE MITOCHONDRIAL DYSFUNCTIONS SYNDROME
Genes: GCSH, ISCA2, TMEM127, BOLA3, NFU1, IBA57, PMPCB, CIAO1

## MULTIPLE MYELOMA
Genes: NRAS, KMT2D, LIG4, BRCA2, FGFR3, TP53, IL7R

## MULTIPLE SCLEROSIS
Genes: CYP27B1, DST, ITGB4, LAMA5, PLEC, TNFRSF1A, IL7R, ITPR1

## MUSCLE WEAKNESS
Genes: SLC12A3, SURF1, DNAJB6, COL6A2, CAPN3, DYNC1H1

## MYASTHENIC SYNDROME
Genes: CHRNA1, SLC25A1, PREPL, SYT2, VAMP1, MYO9A

## MYCOBACTERIUM TUBERCULOSIS
Genes: TLR2, ADAM17, IFNGR1, CD209, PMP22, TIRAP

## MYELODYSPLASTIC SYNDROME
Genes: ASXL1, GNB1, ERBB2, TET2, SF3B1, GATA2

## MYELOPROLIFERATIVE NEOPLASM
Genes: NOTCH1, PDGFRA, ITPKB, PTEN, TCF3

## MYOCARDIAL INFARCTION
Genes: F7, ACE, GCLC, APOC3, F13A1, ITGB3, ESR1

## MYOCARDITIS
Genes: TTR, BAG3, ABCD1, DSPP, MYH7

## NEONATAL DIABETES MELLITUS
Genes: INS-IGF2, KCNJ11, TH, ABCC8, PDHX, INS, GLIS3

## NEONATAL HYPOTONIA
Genes: ATRX, DNMT3A, PURA, TAMM41, ARID1B, AHDC1, SOS1

## NEONATAL INSULIN-DEPENDENT DIABETES MELLITUS
Genes: INS-IGF2, KCNJ11, TH, GATA6, GATA4, INS

## NEOPLASM OF STOMACH
Genes: PROC, FZR1, CASP10, MUTYH, TP53

## NEPHROCALCINOSIS
Genes: GRHPR, SLC12A1, SLC34A1, SLC3A1, ATP6V1B1, AGXT

## NEPHROLITHIASIS
Genes: GRHPR, NHERF1, SLC12A1, SLC34A1, SLC3A1, ATP6V1B1, AGXT

## NEPHROLITHIASIS/NEPHROCALCINOSIS
Genes: GRHPR, SLC34A3, CASR, OCRL, HPRT1, PRPS1L1

## NEURAL TUBE DEFECT
Genes: VANGL2, VANGL1, MTHFR, CASQ2, FUZ, KMT5B

## NEURAL TUBE DEFECTS
Genes: MTRR, MTHFD1, MTHFR, MTR, TBXT


Collection: ClinVar 2025
